Organism: Homo sapiens
Source: Human Phenotype Ontology gene annotations

Genes with this phenotype in their diseases (6):
- ADAMTSL2 (ADAMTS like 2): geleophysic dysplasia 1 (OMIM:231050)
- CHST3 (carbohydrate sulfotransferase 3): spondyloepiphyseal dysplasia with congenital joint dislocations (OMIM:143095)
- FBN1 (fibrillin 1): geleophysic dysplasia 2 (OMIM:614185, 3/19)
- MYCN (MYCN proto-oncogene, bHLH transcription factor): Feingold syndrome type 1 (ORPHA:391641, occasional); Feingold syndrome type 1 (OMIM:164280, 1/77)
- PLD1 (phospholipase D1): cardiac valvular defect, developmental (OMIM:212093, 1/6)
- RPS19 (ribosomal protein S19): Diamond-Blackfan anemia 1 (OMIM:105650, 2/55)

Phenotype: Tricuspid stenosis
A narrowing of the orifice of the tricuspid valve of the heart.
Identifier: HP:0010446
Parent terms: is a Abnormal tricuspid valve physiology
